Cytokine deficiency
Homo sapiens, Enrichr library Rare Diseases AutoRIF ARCHS4 Predictions

Set type: genes associated with a disease
Resource: https://amp.pharm.mssm.edu/geneshot/

Genes (200):
ACSL1, ADA2, ADAM8, ADGRE2, ADORA2A, AMPD3, AOAH, AP5B1, APOBR, APOL3, AQP9, ARAP1, ARHGAP30, ARRB2, BCL3, C1QA, C1QC, C3AR1, C5AR1, CASP5, CCR1, CCR5, CCRL2, CD14, CD163,
CD274, CD4, CD40, CD53, CD68, CD86, CEBPB, CLEC4E, CMPK2, CSF1R, CTSB, CTSH, CTSS, CTSZ, CXCL16, CXCL3, CYBA, CYBB, CYTH1, CYTH4, DHX58, DOCK2, DRAM1, EFHD2, EHD1,
ELF4, ELL, EMILIN2, EPSTI1, FCER1G, FCGRT, FERMT3, FGR, FMNL1, FTL, GBP1, GBP2, GMIP, GPR132, GPR84, GPSM3, GRAMD1A, GRN, HCK, HCLS1, HELZ2, HLA-A, HLA-B, HLA-E, ICAM1,
IER3, IFI30, IFIH1, IFNGR2, IL10RA, IL15RA, IL1B, IL1RN, IL27, IRAK2, IRF1, IRF5, IRF7, ISG20, ITGAX, LACTB, LAPTM5, LCP1, LCP2, LGALS9, LILRA6, LILRB1, LILRB2, LILRB3, LILRB4,
LILRB5, LITAF, LYN, MAN2B1, MAPKAPK2, METRNL, MGAT1, MMP19, MOB3C, MPEG1, MSC, MX2, MYO1G, MYO9B, NCF1, NCF2, NCKAP1L, NFKB1, NFKB2, NFKBIE, NINJ1, NOD2, NPL, OAS2, OASL,
OGFR, OSCAR, PARP10, PARP12, PARP14, PFKFB3, PIK3AP1, PIK3R5, PILRA, PIM3, PLAUR, PLEK, PLEKHO1, PLEKHO2, PPP1R18, PRKCD, PSAP, PTAFR, PTPN1, PTPN6, RAB7B, RASSF5, RELB, RHOG, RIN3,
RNF19B, RPS6KA1, SBNO2, SECTM1, SIGLEC1, SIGLEC9, SIRPA, SLAMF1, SLAMF7, SLC15A3, SLC2A6, SLC43A2, SOCS1, SOCS3, SOD2, SPHK1, SPI1, SQOR, SRC, STAB1, STAT5A, STAT6, STX11, STXBP2, SUSD6,
TAP1, TBXAS1, TCIRG1, THEMIS2, TICAM1, TLR2, TLR8, TMEM127, TNF, TNFAIP2, TNFAIP8, TNFRSF14, TNFRSF1B, TNIP1, TOM1, TRAF1, TRIM25, TYMP, TYROBP, UNC93B1, VASP, VAV1, WAS, ZC3H12A, ZNFX1
